Organism: Arabidopsis thaliana
Source: Plant Cistrome DAP-seq (O'Malley et al. 2016)
Assay: DAP-seq on native, methylated leaf genomic DNA
Peaks: 1775
Target rule: peak summit from 1,000 bp upstream to 200 bp downstream of the gene start

Genes with a peak near their start (722):
ATRER1C1, AT2G21690, AT5G66810, AT1G11125, AT4G18030, AT3G23300, AT3G08810, AT2G44630, AT1G77880, AT3G60730, ADK1, AT1G01940, TOP3A, AT3G25880, KDTA, NET1B, AT2G43580, AT2G45161, AT1G76880, AT3G20360, AT3G48460, COL3, ERD7, AT4G35030, GSTF10,
BETA-VPE, AT3G01810, AT2G42520, AT3G03280, ATVPS33, AT1G72170, AT1G23300, PAI2, AT3G13310, TRS120, AT5G45730, AT2G23390, CCD7, EXLA3, AXS2, AT4G21740, AT1G11100, AT5G63690, AT3G09550, AT1G20132, AT1G72110, MES6, AT2G19850, ACD1-LIKE, AT1G76740,
AT1G72120, AT4G23520, AT4G36510, AT3G13840, THO5, CDI, AT2G02780, AT3G57540, AT3G30460, GAUT15, NEK3, AT2G41760, AT3G44970, AT2G24615, SVR1, AT4G39170, AT3G50140, PREP2, STOMAGEN, ABCG5, CESA1, AT4G20210, GolS3, AT5G14370, AT5G28442,
AT1G49280, PAO3, CGR3, NP3, AT3G22070, AT3G06170, SERPIN1, ANK1, SRS7, AT1G07901, UMAMIT44, MTHFR2, AT1G22065, UBP7, ALF4, ABR1, AT2G01720, AT3G50925, AT5G61890, RACK1C_AT, COR47, AT5G22100, AT4G38401, AT3G19990, ERD10,
AT3G01170, AT5G47300, AT1G60380, AT2G15345, CNI1, AT1G05860, emb2742, AT1G60525, AT4G12650, AT2G40200, AT4G38410, CCP2, AT3G18250, AT2G42170, CAM4, SAP7, AT1G55625, AT3G19630, AT5G58530, AT5G13260, AT3G19520, AT3G18870, AT2G24780, ZWI, AT1G49475,
AT5G49370, sks15, AT4G30100, AT3G28430, AT2G47850, AT2G42300, AT4G20220, AT3G24150, AT2G31005, AT4G38260, AT1G27710, WIP3, AT4G07950, LTP2, SCAMP2, AT5G41450, AGP18, AT5G02450, CYP81F2, AT2G24420, LBD9, AT4G08555, HVA22D, AT3G55290, AT4G17260,
AT3G60897, PIA1, AT5G49530, AT3G09190, TAF12, XIB, AT1G05380, AT1G13350, AT3G24190, EML3, AT3G51750, AT4G10140, ELC, AT5G61050, SHV2, AT2G42425, CSD2, AT4G03610, AT2G41610, AT3G19370, AT3G06778, AT3G50650, AT1G06730, IGPD, DGK7,
AT3G09310, BUBR1, NIMIN-2, AT2G21700, AT3G09980, ERD3, AT1G31150, U2.2, AT1G21010, AT5G65990, CYP71B10, AT3G17130, AT5G03030, AT1G13608, AT5G39410, APRL4, MEI1, AT5G38730, AT3G45965, HGPT, AT2G34530, bHLH093, ZEU1, MYB25, RABH1d,
AT3G49230, AT2G13660, AT3G28330, AT3G24530, AT2G43140, RAD23A, AT5G38720, AT3G26950, WRKY15, AT1G78760, AT1G55365, PPT2, AT3G53820, AT1G08870, AT2G37200, AT5G02615, AT4G01400, BSK9, cycp3;1, GH9A1, PEX13, AT3G10526, AGL14, AT3G26930, RAP2.10,
AT1G14590, AT4G30780, SPL1, PDC3, AT1G02330, AT1G10865, UCC3, HSFA3, PYL7, AT2G41600, TLP2, AT5G13030, AT3G41761, AT3G06035, AT4G38405, scpl48, AT4G34480, PP2CG1, ABCB1, MUR3, AT1G11550, ATK2, TPR3, AT2G42270, AT1G01930,
AT1G29540, AT2G20635, AT5G57310, AT5G54970, CRCK2, ABO5, AT5G63410, SLK1, DGR2, NCRK, ROC5, ABA2, AT3G09440, ICK1, AT1G52100, AT3G19340, LRS1, CLE43, LUP1, AT4G31830, MTO3, AT1G12500, CEV1, AT5G04170, AT4G14290,
AT5G42570, AT5G41460, AT4G27720, AT1G71950, AT1G64490, EYE, AT1G11930, AT1G13820, AT3G55420, AT2G33705, RALFL24, GH9B18, AT4G09560, AT3G22421, PERK7, RAD9, AT3G01160, XXT5, HKL3, AT3G54940, XTH20, SIEL, ckl4, LGT9, AT2G46520,
AT4G24790, AT4G08867, AT5G64420, AT1G26650, PDV1, AT3G55350, AT3G07340, POM1, HAL3A, FLA15, GONST2, AT3G56120, BBX21, RAD23B, NG1, AT2G46535, EMB2730, sks17, AT1G12064, AT2G30560, AT5G41470, ABCI21, SERAT1;1, AT1G54520, KEA4,
AT2G17845, AT1G21790, AT2G01023, Phox1, AT2G25130, AT3G57780, KIN1, AT1G22410, AT5G55855, RPE, AT1G69080, AT3G02250, AT5G47290, RLK902, LOH1, UDG4, AT1G54290, AT1G68820, SPPL5, EXLA2, TRXF1, AT5G43410, AT5G01670, AT4G29400, AFH1,
AT5G08390, AT4G14096, AT1G51370, AT3G05130, OEP16-1, AT1G78480, LEA18, SUN2, AT3G09540, AT5G53260, AT1G29530, AT1G78070, AT2G25760, AT3G11591, AT3G18880, ROF1, AT4G13990, HMT-1, AT5G18220, AT3G19920, AT5G58100, AT1G49140, AT5G55505, AT5G40540, GCL1,
PI-4KBETA2, GIK, BT3, AT1G01230, AT1G54300, AT3G44140, ATCHR12, CRD1, AT1G63830, PP2C5, AT1G08890, emb1473, AT3G50651, PMP, IQD3, AT4G08330, RECQL2, AT3G62620, AT3G42148, AT1G23410, NRAMP2, AT2G23120, AT1G18486, MSR2, UBL5,
AT3G43220, AT1G26100, AT4G30097, TLP-3, AT3G57570, LTI78, AT3G26470, NRS/ER, AT2G47844, AT1G15590, AT3G13500, AT1G27210, TBL2, ROS3, AT4G14530, CAT5, CPK15, AT2G33550, RBL3, MGT4, AT1G13930, SUT2, AT2G42320, AT5G49110, AT4G33060,
NF-YC1, AT2G42550, EMB2219, LTI30, NF-YC7, AT2G22280, DEAR3, GOS12, AT1G04200, FLA16, GPP1, AT5G16210, PRA1.B1, GulLO1, OPT4, AT5G50020, ERD1, AT4G29390, AT3G14890, AT4G20840, EXPB3, MSR1, AT3G58820, GH3.1, AT3G53890,
BSK7, AT4G21890, AT3G20390, PPa4, AT1G71760, MTO1, ATMAP4K ALPHA1, ATGRIP, FUT8, GT18, LST8-1, AT3G50845, ENODL19, AT5G39365, AT3G50850, G6PD5, AT5G05330, AT1G30800, AT3G24840, AT2G47610, AT1G15825, EDA30, AT5G20160, AT2G37980, AT3G18535,
NF-YB3, AT1G04945, TRM4, AT2G47960, ABCB9, NDL2, AT5G35870, PRHA, ATG8E, AT4G10270, AT5G39370, AT2G33690, ABCB16, GH9B7, CINV1, AT4G39838, MPK20, AT1G10090, AT3G55680, AT5G21940, ENODL14, AT3G17400, MEE31, AT3G15480, sks5,
IQD23, AGP17, AT1G32290, AT3G17920, AT1G06720, AT1G03350, DGK1, GLX2-5, MAPKKK18, AT1G11560, AT1G80130, AT1G78620, AT4G01410, AT5G21100, AT2G21180, AT5G61330, AT1G50450, QUA1, AT2G26692, AT1G08165, AT3G48550, ST2A, AT1G06148, AT3G52302, AT3G03890,
AT2G24410, AT5G35960, SVL4, AT4G11870, AT1G19960, AT1G11850, AT2G23118, ASA2, AT2G34970, AT2G44640, AT3G01430, AT2G41178, AT2G38365, AT5G48020, AT1G52342, AT1G24600, AT1G26640, AT3G01560, AT1G04930, SPL12, AT1G23220, MRH2, GATA7, AT4G35025, AGF1,
ATX1, AT1G36150, CESA2, CAK4, PSBO1, AT4G10130, AT1G18490, GALS1, ATCHX8, LHCB6, CYP96A5, BGLU3, AT1G15830, LCR69, AT4G21926, ILP1, AT3G52285, AT4G12890, AT4G14090, AT5G03660, AT5G65650, RDUF2, BSK10, KEA2, AT2G24230,
NDF5, AT1G18415, AT3G50250, COR15A, AT3G50860, AT4G02420, AT5G60460, AT1G18440, AT1G11380, AT3G01930, CLE14, CDT1, AT1G11110, ADS2, AT2G38630, HTA12, TCP11, GATL3, AT5G01970, AT2G22900, TBL24, AT5G22875, AT5G61412, AT2G24560, Tic20-II,
GSL05, AT1G72160, AT2G01680, ROC3, AT1G68568, HPR3, RAP2.6, AT2G43850, AT1G77680, RHM1, OPR1, AT3G04040, GH9B8, PGPS2, GH9B1, AT5G57300, E2F3, AT4G27560, AT5G63100, RTNLB13, UTR1, CDC48C, AT1G25320, DPA4, AGL75,
AT1G10657, AT4G14300, YUC7, SKS6, DGS1, AT2G42290, AT2G01990, AT1G54420, AT2G46120, AT1G49390, AT2G21187, MCT2, RKL1, AMR1, AT1G04684, Tic20-I, SK13, RAS1, AT2G36130, ACO1, AT3G59052, AT1G13370, NEK1, PTR1, PRP4,
ARIA, AT3G61420, AT1G29470, AT5G26740, MTHFR1, APG8A, AT5G01881, AT1G78560, AT1G18430, WIN1, AT3G18170, PHOT2, PGL34, AT3G42150, RNS1, AT5G49138, AT5G11416, RAP2.9, EXPB1, AT1G74370, ABCA2, IAA5, FBW2, AT3G10810, EMB3135,
FRI, AT1G31240, STR16, GSTU23, RKP, VPS35C, AT3G50682, AT3G25805, SUVR4, AT4G24160, AT5G23950, AT3G18230, CSI1, ABCG12, AT3G44950, ERF11, CK1, AT1G79660, AT1G79600, AT5G55508, BGAL3, AT1G63820, PRA1.B2, PRA1.B4, AT3G02740,
ABCG27, NFU4, LBA1, UVI4, AT1G04670, AT3G26130, AT3G43583, AT5G15750, AT4G07965, AT1G78040, AT4G25660, ARI8, AT5G15070, MEE26, AT5G05180, NDP1, AT1G76185, AT4G11876, PLP3a, OVA5, AT2G38870, PIRL8

Regulon: tny binding targets
Family: AP2EREBP
Product: Integrase-type DNA-binding superfamily protein
GEO sample: GSM1925136
